# MP_ENHANCED_LIPOLYSIS

Organism: Mus musculus
Source: MSigDB 2026.2.Mm, Mammalian Phenotype Ontology

increase in the rate of the hydrolysis of fat into free fatty acids

Members (27):
- Ecscr (endothelial cell surface expressed chemotaxis and apoptosis regulator)
- Angptl4 (angiopoietin-like 4)
- Cidec (cell death-inducing DFFA-like effector c)
- Plin3 (perilipin 3)
- Plin5 (perilipin 5)
- Cidea (cell death-inducing DNA fragmentation factor, alpha subunit-like effector A)
- Sertad2 (SERTA domain containing 2)
- Abhd15 (abhydrolase domain containing 15)
- Mpg (N-methylpurine-DNA glycosylase)
- Fgf21 (fibroblast growth factor 21)
- Ctf1 (cardiotrophin 1)
- Ccdc80 (coiled-coil domain containing 80)
- Cers6 (ceramide synthase 6)
- Ptpn11 (protein tyrosine phosphatase, non-receptor type 11)
- Bscl2 (BSCL2 lipid droplet biogenesis associated, seipin)
- Cav1 (caveolin 1, caveolae protein)
- Sik2 (salt inducible kinase 2)
- Plin1 (perilipin 1)
- Rasgrf1 (RAS protein-specific guanine nucleotide-releasing factor 1)
- C1qtnf2 (C1q and tumor necrosis factor related protein 2)
- Fam13a (family with sequence similarity 13, member A)
- Pde3b (phosphodiesterase 3B, cGMP-inhibited)
- Apol6 (apolipoprotein L 6)
- Plaat3 (phospholipase A and acyltransferase 3)
- Lgals12 (lectin, galactose binding, soluble 12)
- G0s2 (G0/G1 switch gene 2)
- Eprs1 (glutamyl-prolyl-tRNA synthetase 1)

Exact source: MP:0008034
